Mast cell, Skin
Homo sapiens, CellMarker 2.0

Cell Ontology: CL:0000097
Papers: Single-cell transcriptomics combined with interstitial fluid proteomics defines cell type-specific immune regulation in atopic dermatitis. The Journal of allergy and clinical immunology 2020 (PMID 32344053) | Second-Strand Synthesis-Based Massively Parallel scRNA-Seq Reveals Cellular States and Molecular Features of Human Inflammatory Skin Pathologies. Immunity 2020 (PMID 33053333) | Single cell transcriptomic landscape of diabetic foot ulcers. Nature communications 2022 (PMID 35013299) | Endothelial Phospholipase Cγ2 Improves Outcomes of Diabetic Ischemic Limb Rescue Following VEGF Therapy. Diabetes 2022 (PMID 35192691)
Tissue: Skin
Condition: normal

Marker genes (4):
- TPSAB1 (tryptase alpha/beta 1): experiment (PMID 32344053, 35013299, 35192691)
- CPA3 (carboxypeptidase A3): experiment (PMID 33053333, 35192691)
- IL33R (interleukin 33 receptor): experiment (PMID 33053333)
- TPSB2 (tryptase beta 2): experiment (PMID 35192691)
